Gene class: Complement activation lectin pathway
Species: Homo sapiens
Database: Human Protein Atlas

Genes (4):
FCN2, FCN3, MASP1, MBL2
